Organism: Homo sapiens
Source: DIANA-TarBase v9

Targets supported by PAR-CLIP (63):
- AKIRIN1 (akirin 1)
- ARPP19 (cAMP regulated phosphoprotein 19)
- ATXN1 (ataxin 1)
- BTBD9 (BTB domain containing 9)
- BTK (Bruton tyrosine kinase)
- C6orf136 (chromosome 6 open reading frame 136)
- CACNA2D3 (calcium voltage-gated channel auxiliary subunit alpha2delta 3)
- CALR (calreticulin)
- CBL (Cbl proto-oncogene)
- CLSPN (claspin)
- DCAKD (dephospho-CoA kinase domain containing)
- DNAJA2 (DnaJ heat shock protein family (Hsp40) member A2)
- DUSP2 (dual specificity phosphatase 2)
- EML3 (EMAP like 3)
- FADS1 (fatty acid desaturase 1)
- FTL (ferritin light chain)
- GBA2 (glucosylceramidase beta 2)
- GDF15 (growth differentiation factor 15)
- GNB2 (G protein subunit beta 2)
- HERPUD1 (homocysteine inducible ER protein with ubiquitin like domain 1)
- HLA-DPA1 (major histocompatibility complex, class II, DP alpha 1)
- HNRNPD (heterogeneous nuclear ribonucleoprotein D)
- IFI44L (interferon induced protein 44 like)
- INSIG1 (insulin induced gene 1)
- INTS9 (integrator complex subunit 9)
- KANSL1L (KAT8 regulatory NSL complex subunit 1 like)
- KCNH3 (potassium voltage-gated channel subfamily H member 3)
- KMT2A (lysine methyltransferase 2A)
- LCOR (ligand dependent nuclear receptor corepressor)
- LTA (lymphotoxin alpha)
- MARK2 (microtubule affinity regulating kinase 2)
- MBTPS1 (membrane bound transcription factor peptidase, site 1)
- MDM2 (MDM2 proto-oncogene)
- MT-ND1 (mitochondrially encoded NADH dehydrogenase 1)
- NDUFS3 (NADH:ubiquinone oxidoreductase core subunit S3)
- NHSL1 (NHS like 1)
- NUP58 (nucleoporin 58)
- PCBP1 (poly(rC) binding protein 1)
- PLIN3 (perilipin 3)
- POLR2F (RNA polymerase II, I and III subunit F)
- PPARGC1B (PPARG coactivator 1 beta)
- PSMD2 (proteasome 26S subunit ubiquitin receptor, non-ATPase 2)
- RAD9A (RAD9 checkpoint clamp component A)
- RAPGEF2 (Rap guanine nucleotide exchange factor 2)
- RASGRP1 (RAS guanyl releasing protein 1)
- RMND5A (required for meiotic nuclear division 5 homolog A)
- RPL11 (ribosomal protein L11)
- S1PR1 (sphingosine-1-phosphate receptor 1)
- SAV1 (salvador family WW domain containing protein 1)
- SEC61A1 (SEC61 translocon subunit alpha 1)
- SESN1 (sestrin 1)
- SRP72 (signal recognition particle 72)
- SRSF1 (serine and arginine rich splicing factor 1)
- STIL (STIL centriolar assembly protein)
- STYX (serine/threonine/tyrosine interacting protein)
- TAOK1 (TAO kinase 1)
- TC2N (tandem C2 domains, nuclear)
- TES (testin LIM domain protein)
- TTC9C (tetratricopeptide repeat domain 9C)
- UBAP2L (ubiquitin associated protein 2 like)
- UBE2D3 (ubiquitin conjugating enzyme E2 D3)
- ZC2HC1A (zinc finger C2HC-type containing 1A)
- ZFYVE28 (zinc finger FYVE-type containing 28)

microRNA: hsa-miR-4518
